ADPRH
Homo sapiens, Harmonizome dataset Pathway Commons Protein-Protein Interactions

ADP-ribosylarginine hydrolase. The enzyme encoded by this gene catalyzes removal of mono-ADP-ribose from arginine residues of proteins in the ADP-ribosylation cycle. Unlike the rat and mouse enzymes that require DTT for maximal activity, the human enzyme is DTT-independent. Alternatively spliced transcript variants that encode different protein isoforms have been described. [provided by RefSeq, May 2014] (NCBI Entrez Gene Database, 141)

Link: http://www.ncbi.nlm.nih.gov/gene/141
Set type: interacting protein
Association: protein-protein associations from low-throughput or high-throughput protein-protein interaction data
Measurement: association by data aggregation

Genes (5):
ACD H1-1 HNF4A SRPK1 SRPK2
